Relations of Homo sapiens PLVAP in curated interaction databases, through Pathway Commons

PLVAP interacts with ASGR1 (IntAct/BioGRID) [PMID 28514442, 33961781]; CDSN (BioGRID) [PMID 32296183]; EGFR (BioGRID) [PMID 28065597]; FLT4 (BioGRID) [PMID 26186194]; FUT8 (IntAct/BioGRID) [PMID 26186194, 28514442, 33961781]; LMAN2L (IntAct/BioGRID) [PMID 26186194, 28514442, 33961781]; NR3C1 (BioGRID) [PMID 31182584]; NRP1 (BioGRID) [PMID 22627768]; OSBPL11 (IntAct/BioGRID) [PMID 26186194, 28514442, 33961781]; SMPD2 (IntAct/BioGRID) [PMID 26186194, 28514442, 33961781]; WDR82 (BioGRID) [PMID 37689310]; ZDHHC6 (IntAct/BioGRID) [PMID 26186194, 28514442, 33961781].